Disease: Global developmental delay-intellectual disability-microcephaly-short stature-brain iron accumulation syndrome
Species: Homo sapiens
Database: Orphanet rare diseases and associated genes
Description: A rare multiple congenital anomalies/dysmorphic syndrome characterized by infancy/early childhood-onset severe global developmental delay (manifests mostly by delayed sitting and walking/inability to walk), severe intellectual disability with minimal or no speech, pyramidal signs (including lower limb spasticity, hyperreflexia, spastic gait and feet contractures), short stature, microcephaly and dysmorphic facial features (including a long face, strabismus, short philtrum, open mouth, full lips or everted lower lip and teeth abnormalities). Seizures and dystonic/dyskinetic movements may also be present in some patients.
Identifier: ORPHA:697067
Parent terms: is a Syndrome with microcephaly as a major feature; is a Multiple congenital anomalies/dysmorphic syndrome-intellectual disability; is a Genetic multiple congenital anomalies/dysmorphic syndrome-intellectual disability

Associated genes (1):
- BCAS3 (BCAS3 microtubule associated cell migration factor): disease-causing germline mutation(s), PMID:34022130
